ZOXAZOLAMINE
Homo sapiens, DGIdb

Targets (5):
- CYP2D6 (cytochrome P450 family 2 subfamily D member 6 (gene/pseudogene)): DTC
- CYP2C19 (cytochrome P450 family 2 subfamily C member 19): DTC
- CYP3A4 (cytochrome P450 family 3 subfamily A member 4): DTC
- CYP1A2 (cytochrome P450 family 1 subfamily A member 2): DTC
- CYP2C9 (cytochrome P450 family 2 subfamily C member 9): DTC
